# Medial habenula

Organism: Mus musculus
Source: Enrichr library Allen Brain Atlas
Set type: genes expressed above or below the brain average in a brain structure
Resource: http://www.brain-map.org/

Up-regulated or higher (301):
1700024G13Rik, Aass, Abca13, Abca4, Ace, Adcy8, Adgrf4, Adgrg7, Ahnak, Aifm3, Ak7, Akna, Amigo2, Ano1, Apba1, Arid1b, Arl4a, Asb14, Atp11a, Axin2, Bbx, Bcl2a1a, Bpifa2, C11ORF88, C15ORF26,
C15ORF59, C17ORF80, C1d, C1ORF189, C1ql2, C20ORF96, C22ORF23, C2cd4c, C2ORF61, C9ORF117, Ca9, Cables1, Cacfd1, Cacnb3, Carmil1, Cbfa2t3, Ccl25, Cd63, Cd9, Cdc14a, Cdhr4, Cds2, Cemip2, Chrna3, Chrnb3,
Chst10, Chst2, Cidea, Cldn2, CLEC18B, Clec4d, Clvs2, Cnmd, Cnnm2, Cnst, Cox18, Cpxm1, Csrp2, Ctnnbip1, Ctrl, Ctsc, Cubn, Cyth2, Dab2, Dcst1, Ddx59, DEFB116, Dennd2b, Dll4, Dnai4,
Dnajb13, Dnase1, Drc11, Dsp, Dynlrb2, Dyrk1b, Eef2kmt, Efhc1, Egf, Elfn1, Elovl7, Enkur, Epha1, Ephx1, Erich6b, Etfb, Fads1, Fads2, Fam149a, Fam161a, Fancc, Fhad1, Flt3l, Foxj1, Frem1,
Fut7, Fzd7, Gata1, Gdpd5, Gfra1, Gng5, Gpr139, Gpr151, Gpr4, Gprin2, Grem1, Haus1, Hc, Hdac8, Hipk1, Hjv, Hnrnph3, Htatsf1, Htr4, Id1, Idh2, Igfbp7, Igsf5, Inhbe, Inmt,
Insl6, Ints3, Iqub, Irx1, Irx2, Itga9, Itgb2, Kcng2, Kcnip1, Kctd8, Kdm6a, KIAA0391, Kif9, Kiss1r, Klhdc8b, Klk14, Klrb1, Kremen1, Krt71, Lama5, Lamc3, Lbh, Lefty2, Lgals3bp, Lhfpl2,
Lman1l, Lratd2, Lrp6, Lrp8, Lrrc18, Lrrc36, Lrrc3b, Lrrc46, Lrrc55, Lrrtm4, Man2b2, Map3k6, Mcub, Mettl27, Mgat4a, Mgat4c, MGC50722, Minar1, Mitf, Mlf1, Mmgt1, Mmut, Morn2, Mrm2, Msi1,
Msx1, Mtnr1b, Musk, Myo7a, Mzf1, Necab2, Nedd9, Nek7, Nemp1, Nfam1, Nfkb2, Nid2, Nlrc5, Nos2, Npr1, Nptx2, Nrp2, Nt5c2, Ntf3, Nwd1, Oprm1, OR13C8, Or14j1, Id3, Or2ag1,
Otx2, Parp4, Pcgf6, Pcolce, Phf2, Pip5k1b, Plekhb1, Postn, Pou4f1, Ppil6, Prkar2a, Prkcq, Prlr, Psd2, Ptpdc1, Pygm, Rassf9, Rest, Rgs5, Rin3, Ring1, RNASET2, Robo1, Rsad2, Rsbn1l,
Rspo3, Rxfp2, Samd11, Scgn, Scrn1, Scube1, Scube3, Sema5a, Serpinf2, Serpini2, Sh3d19, Shisal1, Sipa1l2, Slc13a4, Slc24a5, Slc25a29, Slc25a41, Slc26a11, Slc29a1, Slc39a12, Slc7a11, Smpdl3a, Snx29, Sorbs3, Spag16,
Spata18, Spen, Spint2, Ss18, Stc2, Steap1, Stxbp4, Sulf1, Susd2, Syt15, Taar5, Tac2, Tacr1, Tacr2, Tbx22, Tdo2, Tdrd1, Tekt1, Tfrc, Tgfb2, Tlcd2, Tle2, Tmc7, Tmem131l, Tmem160,
Tmem176a, Tmem176b, Tmem212, Tmem72, Tmem87b, Tnfaip8, Trim36, Trpv4, Ttc12, Ttll8, Tulp3, Ubxn1, Ubxn10, Vav2, Vim, Vwa3a, Wdfy1, Wdr91, Wfdc1, Wfikkn2, Wt1, Xpr1, Zdhhc18, Zfp354b, Zkscan5,
Zmym4

Down-regulated or lower (300):
Adcy3, Serpinc1, Pde6d, Gtf2h2, Lair1, Rccd1, Shisa5, Adamtsl3, Timm8a1, Adrb2, Txnl4a, Krt7, St8sia5, Tex10, Fbxo2, Fam199x, Asgr1, Slc35b2, Col4a2, L2hgdh, Gas1, Sgpp2, Plxnd1, Foxd3, Abhd11,
Esrp2, Timm17a, Phtf1, C1ORF116, Hes6, Gad1, Tmeff1, Lrrc26, Slc32a1, Angptl1, Bmper, Bud23, Hs6st3, Stn1, Kcna3, Mapk9, LOC100505478, Cndp2, Efna3, Myh14, Ptcd2, Lynx1, Wdr70, Iqsec3, Glrb,
Lgals2, Lrrc49, Tnnt3, Wnt1, Sema4f, Capn3, Cmklr1, Sh3bp5l, Rbm38, KIAA0895, Disp2, Insyn2a, Clip4, Twf1, Tmem11, Atpaf1, Tfcp2l1, Gtf2h4, Agtr1a, Mtf1, Ppp2ca, Coro6, Arhgdig, Lcmt1, E2f4,
Igf2bp2, Rmnd1, Cckar, Osbpl6, Tead2, Trnau1ap, Galnt11, Gjd2, Dnm3, Mdga2, Tbxas1, Dmac2, Prss12, Pnck, Dennd2c, C5ORF22, Rabep2, Entpd6, Nfs1, Scamp3, Sdk1, Rasgef1c, Znrf2, Nqo2, Atp2b4,
Atp8a2, P2ry2, Kin, Cnr2, Atp2a3, Ssbp2, Htra1, Dvl2, Ar, Pde4a, Pigz, Terf2ip, Samd15, Gnb5, Ada, Mogs, Ugp2, Ptpn22, Hars1, Lsm4, Cmtm4, Pip, Rax, Pak1, Tyms,
Slc20a1, Nr4a1, Tbl3, Hnf1b, Lrp3, Pxn, Lrrtm3, Tubb4a, Camk2g, Fkbp8, Melk, Crhr1, Tnfrsf12a, Junb, Arhgef12, Gabrp, Trpm2, Tmem125, Arhgef9, Jrk, Slc16a14, Pllp, Il2rg, Snu13, Rrp12,
Ctf1, Sgo1, Kifc1, C16ORF92, Tex28, Gna15, Dele1, Dpf2, Cdkn2d, Pam16, Hapln4, Cckbr, Nnmt, ZNF397, Ncam1, Spata21, C7ORF34, Bid, Znhit1, Naa10, TAS2R4, Siglecg, Il22ra1, Htr6, Crybb1,
Foxd2, Dlx5, C6ORF203, Ndufa2, Glis2, Cd1d1, Marchf2, Tmem128, Efhd2, Chek1, Tmem59l, Nmur1, Slc6a1, Gpatch3, Omg, Wdr18, Vamp1, Hsf4, Vps72, Lamb3, Gad2, Pofut1, Vsnl1, Bag2, Slc36a1,
Rara, Rab30, Rps13, Odf4, Pxk, Gdf7, Mrpl45, Usp32, Zfp655, Arhgap26, Rundc1, Sbsn, Pfkfb3, Cybrd1, Nmrk1, Larp4b, Klhl18, Igf2bp3, Moap1, Dync1i1, Wee2, C1ORF177, Rusc1, Akap3, Sart3,
Saa1, Pdcd11, Nudt9, Sgcd, Gfi1b, Dexi, Adm, Acsbg1, Traf2, Pvalb, Pdgfa, Mrm3, Tmem14a, Guca2b, Trh, Tmprss4, Gmfb, Hoxc11, Tut1, Plk1, Csrnp2, Cdc42ep3, Nsun5, Meis2, Nrap,
Fbln2, Dhcr7, Rc3h1, Hemk2, Pax8, Cxcl16, Ddx27, Erbb2, Myh11, Hlcs, Htr1b, Sh2d3c, C9ORF16, Slc45a3, Il17rd, Ttbk2, Adgrl2, Mia2, Kcnv2, Kcna1, Stxbp1, Coq5, Dnajb4, Sytl5, Pcdhb12,
Stat5b, Dcaf17, Habp4, Gpr87, Foxb1, Ciao1, Slc9a8, Bmal2, Chrm2, Rfk, Etv3, Rnd1, Eefsec, Jaml, Fgf20, Peli3, Arsa, Neurod4, Ptprt, Gne, ZNF184, Csf3, Wdr62, Cops8, Zfp750
